GO term: proanthocyanidin biosynthetic process
Species: Arabidopsis thaliana
Database: Gene Ontology annotations
Description: The chemical reactions and pathways resulting in the formation of proanthocyanidin.
Identifier: GO:0010023
Synonyms: proanthocyanidin anabolism; proanthocyanidin biosynthesis; proanthocyanidin formation; proanthocyanidin synthesis
Parent terms: is a phenylpropanoid biosynthetic process; is a phenol-containing compound biosynthetic process
Aspect: biological process
Evidence codes: IMP mutant phenotype

Genes annotated directly (6):
- MYBL2 (MYB-like 2): acts upstream of or within, IMP PMID:18532977
- TT2 (Duplicated homeodomain-like superfamily protein): acts upstream of or within, IMP PMID:11549766
- LDOX (leucoanthocyanidin dioxygenase): acts upstream of or within, IMP PMID:12940955
- TT12 (MATE efflux family protein): acts upstream of or within, IMP PMID:17601828 | involved in, IMP PMID:12376625; IMP PMID:20180920
- AHA10 (autoinhibited H[+]-ATPase isoform 10): acts upstream of or within, IMP PMID:15695592
- TT10 (Laccase/Diphenol oxidase family protein): acts upstream of or within, IMP PMID:16779554
